GO term: aortic valve development
Species: Sus scrofa
Database: Gene Ontology annotations
Description: The progression of the aortic valve over time, from its formation to the mature structure.
Identifier: GO:0003176
Parent terms: is a semi-lunar valve development
Child terms with annotated genes: aortic valve morphogenesis (24)
Aspect: biological process
Evidence codes: IEA electronic annotation

Genes annotated directly (3):
- TNFRSF1A (TNF receptor superfamily member 1A): involved in, IEA
- TBX20 (T-box transcription factor 20): involved in, IEA
- TNFRSF1B (TNF receptor superfamily member 1B): involved in, IEA

Further genes annotated to more specific terms (23):
- ADAMTS19 (ADAM metallopeptidase with thrombospondin type 1 motif 19)
- ADAMTS5 (ADAM metallopeptidase with thrombospondin type 1 motif 5)
- CDH11 (cadherin 11)
- DLL4 (delta like canonical Notch ligand 4)
- ELN (elastin)
- EMILIN1 (elastin microfibril interfacer 1)
- GATA3 (GATA binding protein 3)
- GATA4 (GATA binding protein 4)
- GATA5 (GATA binding protein 5)
- HEY2 (hes related family bHLH transcription factor with YRPW motif 2)
- NOTCH1 (notch receptor 1)
- RB1 (RB transcriptional corepressor 1)
- RHOA (ras homolog family member A)
- ROBO2 (roundabout guidance receptor 2)
- ROCK2 (Rho associated coiled-coil containing protein kinase 2)
- SLIT2 (slit guidance ligand 2)
- SLIT3 (slit guidance ligand 3)
- SMAD2 (SMAD family member 2)
- SMAD6 (SMAD family member 6)
- SOX9 (SRY-box transcription factor 9)
- TGFB1 (transforming growth factor beta 1)
- TIE1 (tyrosine kinase with immunoglobulin like and EGF like domains 1)
- TWIST1 (twist family bHLH transcription factor 1)
